Organism: Candida albicans SC5314
Source: Candida Genome Database phenotype annotations

Genes whose perturbation gives this phenotype (7):
- ALO1 (D-arabinono-1,4-lactone oxidase): null, homozygous diploid, classical genetics PMID:29203491
- CAALFM_C110320WA (N-acetylglucosaminylphosphatidylinositol deacetylase): null, homozygous diploid, classical genetics PMID:29203491
- DFG5 (putative mannan endo-1,6-alpha-mannosidase): null, homozygous diploid, classical genetics PMID:29203491
- GSL1 (Gsl1p): null, homozygous diploid, classical genetics PMID:29358288
- GSL2 (Gsl2p): null, homozygous diploid, classical genetics PMID:29358288
- ITR1 (myo-inositol transporter): null, homozygous diploid, classical genetics PMID:29203491
- MSU1 (Msu1p): null, homozygous diploid, classical genetics PMID:29203491

Phenotype: resistance to chemicals: increased (anidulafungin)
Parent terms: is a resistance to chemicals: increased
